Organism: Mus musculus
Source: TransmiR v3, ChIP-seq

Level 1: binding at a predicted promoter (265):
mmu-let-7c-1, mmu-let-7e, mmu-let-7g, mmu-let-7k, mmu-mir-101c, mmu-mir-106a, mmu-mir-10a, mmu-mir-1187, mmu-mir-1191b, mmu-mir-1195, mmu-mir-1199, mmu-mir-12180, mmu-mir-12182, mmu-mir-12184, mmu-mir-12185, mmu-mir-12186, mmu-mir-12187, mmu-mir-12188, mmu-mir-12191, mmu-mir-12193, mmu-mir-12194, mmu-mir-12196, mmu-mir-12197, mmu-mir-12199, mmu-mir-12200,
mmu-mir-12201, mmu-mir-12202, mmu-mir-12206, mmu-mir-122b, mmu-mir-1231, mmu-mir-124-2, mmu-mir-124-3, mmu-mir-125a, mmu-mir-125b-2, mmu-mir-126a, mmu-mir-1271, mmu-mir-128-2, mmu-mir-129-2, mmu-mir-130a, mmu-mir-130c, mmu-mir-133a-1, mmu-mir-138-2, mmu-mir-146b, mmu-mir-15a, mmu-mir-16-1, mmu-mir-181c, mmu-mir-181d, mmu-mir-1843a, mmu-mir-1893, mmu-mir-1897,
mmu-mir-18b, mmu-mir-1901, mmu-mir-1906-1, mmu-mir-190b, mmu-mir-1936, mmu-mir-1941, mmu-mir-1942, mmu-mir-1945, mmu-mir-1946b, mmu-mir-1948, mmu-mir-1953, mmu-mir-1955, mmu-mir-1956, mmu-mir-195b, mmu-mir-1962, mmu-mir-196a-1, mmu-mir-1970b, mmu-mir-1970c, mmu-mir-1971, mmu-mir-1983, mmu-mir-199a-2, mmu-mir-19b-2, mmu-mir-1a-2, mmu-mir-203, mmu-mir-204,
mmu-mir-20b, mmu-mir-214, mmu-mir-221, mmu-mir-222, mmu-mir-26a-1, mmu-mir-26b, mmu-mir-28a, mmu-mir-296, mmu-mir-297a-1, mmu-mir-298, mmu-mir-3059, mmu-mir-3063, mmu-mir-3065, mmu-mir-3073b, mmu-mir-3074-1, mmu-mir-3075, mmu-mir-3079, mmu-mir-3080, mmu-mir-3083b, mmu-mir-3086, mmu-mir-3089, mmu-mir-3095, mmu-mir-3099, mmu-mir-3103, mmu-mir-3106,
mmu-mir-326, mmu-mir-330, mmu-mir-338, mmu-mir-342, mmu-mir-344f, mmu-mir-3471-1, mmu-mir-3473c, mmu-mir-3473d, mmu-mir-34a, mmu-mir-34b, mmu-mir-34c, mmu-mir-363, mmu-mir-374c, mmu-mir-3967, mmu-mir-466f-4, mmu-mir-466i, mmu-mir-466j, mmu-mir-466k, mmu-mir-467h, mmu-mir-471, mmu-mir-484, mmu-mir-490, mmu-mir-497b, mmu-mir-5046, mmu-mir-505,
mmu-mir-5099, mmu-mir-5103, mmu-mir-5104b, mmu-mir-5108, mmu-mir-5119, mmu-mir-5120, mmu-mir-5124a, mmu-mir-5127, mmu-mir-5129, mmu-mir-5132, mmu-mir-5136, mmu-mir-5615-1, mmu-mir-5620, mmu-mir-5624, mmu-mir-5627, mmu-mir-574, mmu-mir-592, mmu-mir-615, mmu-mir-6236, mmu-mir-6337, mmu-mir-6339, mmu-mir-6346, mmu-mir-6347, mmu-mir-6349, mmu-mir-6354,
mmu-mir-6355, mmu-mir-6358, mmu-mir-6362, mmu-mir-6363, mmu-mir-6369, mmu-mir-6372, mmu-mir-6374, mmu-mir-6376, mmu-mir-6377, mmu-mir-6379, mmu-mir-6380, mmu-mir-6385, mmu-mir-6386, mmu-mir-6394, mmu-mir-6396, mmu-mir-6397, mmu-mir-6399, mmu-mir-6412, mmu-mir-6413, mmu-mir-6420, mmu-mir-6481, mmu-mir-6539, mmu-mir-6546, mmu-mir-670, mmu-mir-675,
mmu-mir-6769b, mmu-mir-680-3, mmu-mir-681, mmu-mir-688, mmu-mir-691, mmu-mir-6914, mmu-mir-6915, mmu-mir-6917, mmu-mir-692-2, mmu-mir-6926, mmu-mir-6927, mmu-mir-6935, mmu-mir-6940, mmu-mir-695, mmu-mir-6956, mmu-mir-6957, mmu-mir-6961, mmu-mir-6973b, mmu-mir-6978, mmu-mir-700, mmu-mir-7003, mmu-mir-7004, mmu-mir-7005, mmu-mir-7006, mmu-mir-701,
mmu-mir-7023, mmu-mir-703, mmu-mir-7032, mmu-mir-7039, mmu-mir-7043, mmu-mir-7047, mmu-mir-7055, mmu-mir-7058, mmu-mir-7062, mmu-mir-7065, mmu-mir-7070, mmu-mir-708, mmu-mir-7085, mmu-mir-7091, mmu-mir-7117, mmu-mir-713, mmu-mir-718, mmu-mir-721, mmu-mir-7211, mmu-mir-7216, mmu-mir-7221, mmu-mir-7223, mmu-mir-7227, mmu-mir-7229, mmu-mir-7235,
mmu-mir-7239, mmu-mir-7240, mmu-mir-7241, mmu-mir-7242, mmu-mir-741, mmu-mir-760, mmu-mir-762, mmu-mir-763, mmu-mir-7653, mmu-mir-7654, mmu-mir-7656, mmu-mir-7658, mmu-mir-7666, mmu-mir-7671, mmu-mir-7678, mmu-mir-7685, mmu-mir-7687, mmu-mir-7688, mmu-mir-770, mmu-mir-804, mmu-mir-8091, mmu-mir-8099-1, mmu-mir-8100, mmu-mir-8103, mmu-mir-8105,
mmu-mir-8109, mmu-mir-8111, mmu-mir-8115, mmu-mir-8117, mmu-mir-8120, mmu-mir-873a, mmu-mir-873b, mmu-mir-876, mmu-mir-879, mmu-mir-9-2, mmu-mir-9-3, mmu-mir-92a-2, mmu-mir-99a, mmu-mir-99b, mmu-mir-9b-2

Level 2: binding at a promoter supported by high-throughput data (501):
mmu-mir-669a-4, mmu-mir-466b-1, mmu-mir-6904, mmu-mir-3108, mmu-mir-155, mmu-mir-3061, mmu-mir-1b, mmu-mir-466f-2, mmu-mir-7020, mmu-mir-1927, mmu-mir-5104, mmu-mir-669a-5, mmu-mir-297b, mmu-mir-7225, mmu-mir-6912, mmu-mir-693, mmu-mir-669j, mmu-mir-7087, mmu-mir-6992, mmu-mir-362, mmu-mir-5130, mmu-mir-669e, mmu-mir-6993, mmu-mir-425, mmu-mir-28c,
mmu-mir-7219, mmu-mir-6979, mmu-mir-466b-8, mmu-mir-185, mmu-mir-6896, mmu-mir-669a-12, mmu-mir-149, mmu-mir-3066, mmu-mir-692-3, mmu-mir-466c-2, mmu-mir-295, mmu-mir-669d-2, mmu-mir-297a-3, mmu-mir-138-1, mmu-mir-8097, mmu-mir-210, mmu-mir-324, mmu-mir-148a, mmu-mir-6984, mmu-mir-3097, mmu-mir-5623, mmu-mir-467a-10, mmu-mir-3569, mmu-mir-33, mmu-mir-501,
mmu-mir-6938, mmu-mir-6930, mmu-mir-3084-2, mmu-mir-7083, mmu-mir-24-1, mmu-mir-147, mmu-mir-466h, mmu-mir-466l, mmu-mir-6995, mmu-mir-7665, mmu-mir-186, mmu-mir-697, mmu-mir-5123, mmu-mir-706, mmu-mir-6967-2, mmu-mir-6345, mmu-mir-1198, mmu-mir-5618, mmu-mir-9768, mmu-mir-7647, mmu-mir-669b, mmu-mir-6962, mmu-mir-219b, mmu-mir-207, mmu-mir-694,
mmu-mir-6965, mmu-mir-7118, mmu-mir-6898, mmu-mir-3473e, mmu-mir-7214, mmu-mir-467a-8, mmu-mir-350, mmu-mir-3113, mmu-mir-6353, mmu-mir-7069, mmu-mir-423, mmu-mir-7682, mmu-mir-7073, mmu-mir-669p-2, mmu-mir-297c, mmu-mir-291a, mmu-mir-17, mmu-mir-669m-1, mmu-mir-1191a, mmu-mir-1957a, mmu-mir-8107, mmu-mir-5622, mmu-mir-7046, mmu-mir-98, mmu-mir-181a-1,
mmu-mir-6920, mmu-mir-6970, mmu-mir-6948, mmu-mir-7064, mmu-mir-3064, mmu-mir-92a-1, mmu-mir-1192, mmu-mir-6959, mmu-mir-6392, mmu-mir-7026, mmu-mir-26a-2, mmu-mir-5625, mmu-mir-153, mmu-mir-686, mmu-mir-23b, mmu-mir-7071, mmu-mir-669g, mmu-mir-690, mmu-mir-7031, mmu-mir-1929, mmu-mir-6945, mmu-mir-1963, mmu-mir-5113, mmu-mir-1958, mmu-mir-3474,
mmu-mir-128-1, mmu-mir-8114, mmu-let-7f-2, mmu-mir-301b, mmu-mir-676, mmu-mir-7236, mmu-mir-6998, mmu-mir-7672, mmu-mir-466b-5, mmu-mir-466e, mmu-mir-7578, mmu-mir-7119, mmu-mir-7660, mmu-mir-290a, mmu-mir-467c, mmu-mir-491, mmu-let-7d, mmu-mir-6937, mmu-mir-687, mmu-mir-1933, mmu-mir-15b, mmu-mir-3067, mmu-mir-6905, mmu-mir-145a, mmu-mir-7002,
mmu-mir-6933, mmu-mir-3092, mmu-mir-3073a, mmu-mir-8106, mmu-mir-6936, mmu-mir-6929, mmu-mir-669h, mmu-mir-297a-4, mmu-mir-181a-2, mmu-mir-669a-3, mmu-mir-301a, mmu-mir-7021, mmu-mir-467a-1, mmu-mir-7041, mmu-mir-499, mmu-mir-466n, mmu-mir-3971, mmu-mir-6950, mmu-mir-6921, mmu-mir-7077, mmu-mir-3069, mmu-mir-7067, mmu-mir-6966, mmu-mir-3098, mmu-mir-7053,
mmu-mir-1839, mmu-mir-467a-6, mmu-mir-7061, mmu-mir-7651, mmu-mir-181b-2, mmu-mir-16-2, mmu-mir-6989, mmu-mir-5621, mmu-mir-6911, mmu-mir-9769, mmu-mir-188, mmu-mir-6971, mmu-mir-374b, mmu-mir-181b-1, mmu-mir-107, mmu-mir-7084, mmu-mir-6910, mmu-mir-5106, mmu-mir-466o, mmu-mir-5619, mmu-mir-6994, mmu-mir-7237, mmu-mir-466a, mmu-mir-7017, mmu-mir-293,
mmu-mir-7089, mmu-mir-6975, mmu-mir-7066, mmu-mir-6963, mmu-mir-466c-1, mmu-mir-8092, mmu-mir-7090, mmu-mir-7082, mmu-mir-671, mmu-mir-27b, mmu-mir-6988, mmu-mir-3076, mmu-mir-669l, mmu-mir-6999, mmu-mir-7646, mmu-mir-466b-3, mmu-mir-6402, mmu-mir-1931, mmu-mir-7659, mmu-mir-29b-2, mmu-mir-6928, mmu-mir-7670, mmu-mir-6902, mmu-mir-106b, mmu-mir-148b,
mmu-mir-21a, mmu-mir-331, mmu-mir-7013, mmu-mir-466f-3, mmu-mir-1843b, mmu-mir-467a-3, mmu-let-7c-2, mmu-mir-467a-9, mmu-mir-669c, mmu-mir-5128, mmu-mir-200a, mmu-mir-101a, mmu-mir-466b-6, mmu-mir-32, mmu-mir-6918, mmu-mir-6897, mmu-mir-1934, mmu-mir-6403, mmu-mir-488, mmu-mir-466c-3, mmu-mir-669p-1, mmu-mir-3062, mmu-mir-7074, mmu-mir-669a-10, mmu-mir-1964,
mmu-mir-200b, mmu-mir-761, mmu-mir-7049, mmu-mir-8095, mmu-mir-5709, mmu-mir-546, mmu-mir-7674, mmu-mir-7019, mmu-mir-3094, mmu-mir-6986, mmu-mir-101b, mmu-mir-146a, mmu-let-7b, mmu-mir-8112, mmu-mir-467d, mmu-mir-669k, mmu-mir-2861, mmu-mir-6947, mmu-mir-3088, mmu-mir-343, mmu-mir-6964, mmu-mir-2137, mmu-mir-6952, mmu-mir-5125, mmu-mir-719,
mmu-mir-466g, mmu-mir-1960, mmu-mir-7038, mmu-mir-339, mmu-mir-361, mmu-mir-6908, mmu-mir-466f-1, mmu-mir-7212, mmu-mir-669a-6, mmu-mir-532, mmu-mir-3091, mmu-mir-1938, mmu-mir-344i, mmu-mir-92b, mmu-mir-6922, mmu-mir-7029, mmu-mir-25, mmu-mir-6941, mmu-mir-294, mmu-let-7a-1, mmu-mir-3960, mmu-mir-467e, mmu-mir-6387, mmu-mir-7033, mmu-mir-18a,
mmu-mir-7027, mmu-mir-152, mmu-mir-5122, mmu-mir-5121, mmu-mir-7115, mmu-mir-7078, mmu-mir-7650, mmu-mir-692-1, mmu-mir-6976, mmu-mir-367, mmu-mir-6997, mmu-mir-31, mmu-mir-669i, mmu-mir-8093, mmu-mir-6400, mmu-mir-7663, mmu-mir-103-2, mmu-mir-6967-1, mmu-mir-7b, mmu-mir-1951, mmu-mir-6960, mmu-mir-6418, mmu-mir-6516, mmu-mir-466b-2, mmu-mir-677,
mmu-mir-7668, mmu-mir-140, mmu-mir-130b, mmu-mir-191, mmu-mir-1896, mmu-mir-135b, mmu-mir-598, mmu-mir-6352, mmu-mir-3082, mmu-mir-7088, mmu-mir-6899, mmu-mir-702, mmu-mir-7060, mmu-mir-6359, mmu-mir-3535, mmu-mir-6241, mmu-mir-1306, mmu-mir-669a-8, mmu-mir-1190, mmu-mir-1967, mmu-mir-30d, mmu-mir-669f, mmu-mir-3102, mmu-mir-7030, mmu-mir-500,
mmu-mir-704, mmu-mir-7037, mmu-mir-8118, mmu-mir-6951, mmu-mir-1291, mmu-mir-1947, mmu-mir-872, mmu-mir-6996, mmu-mir-6943, mmu-let-7i, mmu-mir-6954, mmu-mir-6900, mmu-mir-193a, mmu-mir-6907, mmu-mir-2139, mmu-mir-7081, mmu-mir-302d, mmu-mir-877, mmu-mir-19a, mmu-mir-5098, mmu-mir-7068, mmu-mir-3057, mmu-mir-7669, mmu-mir-669a-2, mmu-mir-8102,
mmu-mir-7093, mmu-mir-7a-1, mmu-mir-5133, mmu-mir-143, mmu-mir-3077, mmu-mir-1930, mmu-mir-429, mmu-mir-6916, mmu-mir-7028, mmu-mir-5116, mmu-mir-7092, mmu-mir-669a-9, mmu-mir-6371, mmu-mir-6955, mmu-mir-292a, mmu-mir-6942, mmu-mir-345, mmu-mir-6541, mmu-mir-421, mmu-mir-664, mmu-mir-6990, mmu-mir-3084-1, mmu-mir-7652, mmu-mir-7048, mmu-mir-1898,
mmu-mir-3068, mmu-mir-709, mmu-mir-20a, mmu-mir-7667, mmu-mir-1950, mmu-mir-669m-2, mmu-mir-7675, mmu-mir-3572, mmu-mir-7016, mmu-mir-22, mmu-mir-7116, mmu-mir-7662, mmu-mir-669a-11, mmu-mir-467a-4, mmu-mir-6977, mmu-mir-7024, mmu-mir-6909, mmu-mir-7015, mmu-mir-6913, mmu-mir-3109, mmu-mir-211, mmu-mir-1894, mmu-mir-5114, mmu-mir-302b, mmu-mir-7054,
mmu-mir-744, mmu-mir-1892, mmu-mir-6968, mmu-mir-5616, mmu-mir-7036b, mmu-mir-467b, mmu-mir-7008, mmu-mir-3618, mmu-mir-103-1, mmu-mir-6407, mmu-mir-8101, mmu-mir-466d, mmu-mir-467a-7, mmu-mir-291b, mmu-mir-466m, mmu-mir-7075, mmu-mir-669a-7, mmu-mir-5617, mmu-mir-7079, mmu-let-7f-1, mmu-mir-3473g, mmu-mir-6987, mmu-mir-7051, mmu-mir-3104, mmu-mir-5100,
mmu-mir-7000, mmu-mir-1943, mmu-mir-340, mmu-mir-669o, mmu-mir-7238, mmu-mir-1949, mmu-mir-7059, mmu-mir-8104, mmu-mir-7648, mmu-mir-29c, mmu-mir-1981, mmu-mir-707, mmu-mir-6946, mmu-mir-8098, mmu-mir-7036a, mmu-mir-467a-5, mmu-mir-3058, mmu-mir-669d, mmu-mir-1982, mmu-mir-669a-1, mmu-mir-1249, mmu-mir-7042, mmu-mir-3087, mmu-mir-3101, mmu-mir-297a-2,
mmu-mir-7052, mmu-mir-6958, mmu-mir-7661, mmu-mir-8108, mmu-mir-320, mmu-mir-151, mmu-mir-466p, mmu-mir-30c-1, mmu-mir-302a, mmu-mir-7009, mmu-mir-3620, mmu-mir-30e, mmu-mir-19b-1, mmu-mir-698, mmu-mir-467a-2, mmu-mir-7655, mmu-mir-93, mmu-mir-8094, mmu-mir-6931, mmu-mir-466b-4, mmu-mir-7677, mmu-mir-302c, mmu-mir-5134, mmu-mir-678, mmu-mir-466b-7,
mmu-mir-7063

Transcription factor: Pou5f1 (POU domain, class 5, transcription factor 1)
